Organism: Homo sapiens
Source: Orphanet rare diseases and associated genes

Associated genes (2):
- MYCN (MYCN proto-oncogene, bHLH transcription factor): candidate gene tested, (not yet assessed) PMID:23498719 PMID:23498720
- RB1 (RB transcriptional corepressor 1): disease-causing germline mutation(s) (loss of function), PMID:20301625 PMID:23498719 PMID:23498780

Disease: Hereditary retinoblastoma
Identifier: ORPHA:357027
Parent terms: is a Genetic eye tumor; is a Inherited cancer-predisposing syndrome; is a Retinoblastoma
